HIST1H1T
Homo sapiens, Harmonizome dataset NURSA Protein-Protein Interactions

histone cluster 1, H1t. Histones are basic nuclear proteins responsible for nucleosome structure of the chromosomal fiber in eukaryotes. Two molecules of each of the four core histones (H2A, H2B, H3, and H4) form an octamer, around which approximately 146 bp of DNA is wrapped in repeating units, called nucleosomes. The linker histone, H1, interacts with linker DNA between nucleosomes and functions in the compaction of chromatin into higher order structures. This gene is intronless and encodes a member of the histone H1 family. Transcripts from this gene lack polyA tails but instead contain a palindromic termination element. This gene is found in the large histone gene cluster on chromosome 6. [provided by RefSeq, Jul 2008] (NCBI Entrez Gene Database, 3010)

Link: http://www.ncbi.nlm.nih.gov/gene/3010
Set type: interacting protein
Association: protein-protein associations by co-occurrence of proteins in complexes recovered using IP-MS
Measurement: protein complex by immuno-precipitation followed by mass spectrometry

Genes (3):
H1-2, PGAM5, SYCP2L
